protein phosphatase 1 binding
Sus scrofa, Gene Ontology annotations

Binding to a protein phosphatase 1.

Identifier: GO:0008157
Parent terms: is a protein phosphatase binding
Aspect: molecular function
Evidence codes: IBA biological aspect of ancestor; IEA electronic annotation

Genes annotated directly (1):
- SH3RF2 (SH3 domain containing ring finger 2): enables, IBA; IEA

Genes annotated directly: enables, IEA (7):
FER PHACTR4 DYNLT4 KCNQ1 SHOC2 PPP1R15B PPP1R15A

Genes annotated directly: enables, IBA (9):
PPP1R10, PPP1R3E, PPP1R3C, PPP1R3A, PPP1R11, PPP1R3B, PPP1R3D, PPP1R3F, PPP1R3G
